HDAC6 (Homo sapiens): relations recorded in MSigDB transcription factor motif sets

HDAC6 has its expression controlled by CREB1; E4F1; MEIS1; PAX4; SP1.